Organism: Mus musculus
Source: Alliance of Genome Resources disease annotations
Evidence codes: IEA electronic annotation

Associated genes (1):
- Atp2b2 (ATPase, Ca++ transporting, plasma membrane 2): implicated via orthology, IEA based on ATP2B2 (Hsa)

Disease: autosomal dominant nonsyndromic deafness 82
An autosomal dominant nonsyndromic deafness characterized by onset of rapidly progressive bilateral sensorineural hearing loss usually early in the first decade that has material basis in heterozygous mutation in the ATP2B2 gene on chromosome 3p25.1.
Identifier: DOID:0070603
Synonyms: ATP2B2-RELATED PROGRESSIVE HEARING IMPAIRMENT; autosomal dominant deafness 82; DFNA82; HEARING LOSS, AUTOSOMAL DOMINANT 82
Parent terms: is a autosomal dominant nonsyndromic deafness
